GO term: mitochondria-associated endoplasmic reticulum membrane contact site
Species: Xenopus laevis
Database: Gene Ontology annotations
Description: A zone of apposition between endoplasmic-reticulum and mitochondrial membranes, structured by bridging complexes. These contact sites are thought to facilitate inter-organelle calcium and phospholipid exchange.
Identifier: GO:0044233
Synonyms: endoplasmic reticulum-mitochondrion membrane contact site; ER-mitochondrion membrane contact site; mitochondria-associated ER membrane; mitochondria-associated membrane; mitochondria-endoplasmic reticulum (ER) contact
Parent terms: is a organelle membrane contact site
Aspect: cellular component
Evidence codes: IEA electronic annotation; ISS sequence or structural similarity

Genes annotated directly (5):
- clcc1.S (chloride channel CLIC-like 1 S homeolog): located in, ISS
- pdzd8.S (PDZ domain containing 8 S homeolog): located in, IEA
- psen2.S (presenilin 2 S homeolog): located in, ISS
- tmem41b.L (transmembrane protein 41B L homeolog): located in, ISS
- tmx2.S (thioredoxin related transmembrane protein 2 S homeolog): is active in, ISS
